Organism: Danio rerio
Source: Alliance of Genome Resources disease annotations
Evidence codes: IEA electronic annotation

Associated genes (1):
- nphp4: implicated via orthology, IEA based on NPHP4 (Hsa), Nphp4 (Mmu)

Disease: nephronophthisis 4
A nephronophthisis that has material basis in mutation in the NPHP4 gene on chromosome 1p36.31.
Identifier: DOID:0111115
Synonyms: juvenile nephronophthisis 4; NPHP4
Parent terms: is a nephronophthisis
